Relations of Homo sapiens MAMDC4 in MSigDB transcription factor motif sets, through Pathway Commons

MAMDC4 has its expression controlled by GATA1.